Set: Micrognathia MP:0002639
Species: Mus musculus
Database: Enrichr library MGI Mammalian Phenotype Level 4 2024
Set type: genes associated with a phenotype
Resource: http://www.informatics.jax.org/

Genes (64):
Ap2b1, Atmin, Cacna1s, Ccdc39, Cyp26b1, Cyp51, Dctn5, Dhrs3, Dlx5, Dnah11, Dnah5, Dnai1, Dock1, Dph1, Drc1, Dvl3, Dync2h1, Ednra, Fbln1, Fbn2, Fras1, Gata3, Ift25, Ift27, Itgb1,
Kat6a, Tbx1, Lmna, Lrp2, Megf8, Mks1, Atr, Mmp21, Myh10, Nabp2, Otulin, Otx2, Pdgfrb, Pgap1, Pigv, Pitx1, Plxnd1, Prdm16, Prickle1, Pkd1, Ptk7, Qsox1, Robo1, Satb2, Sc5d,
Sh3pxd2b, Six1, Slc27a4, Smarca4, Sox9, Sufu, Tgds, Tmem216, TP53BP2, Trappc10, Trps1, Wnt5a, Zic5, Zmpste24
